# lateral nasal gland 3

Organism: Mus musculus
Source: Alliance of Genome Resources curated wild-type expression
Aspect: anatomical structure

Genes expressed here (2):
- Fgfr2 (fibroblast growth factor receptor 2): (TS24, RNA in situ) PMID:27590203; (TS22, RNA in situ) PMID:27590203
- Fgf10 (fibroblast growth factor 10): (TS22, RNA in situ) PMID:27590203; (TS24, RNA in situ) PMID:27590203

Identifier: EMAPA:38103
Parent terms: is a lateral nasal gland
